# regulation of protein localization (GO:0032880)

Organism: Caenorhabditis elegans
Source: WormEnrichr library GO Biological Process GeneRIF
Set type: genes linked to the term through PubMed papers that mention both

Genes (67):
hlh-30, ptrn-1, cdc-42, daf-2, ccm-3, ire-1, unc-101, mex-3, nhx-2, ced-10, erm-1, lgl-1, let-653, gdi-1, dsh-2, dpy-27, glr-1, npp-14, mig-10, chdp-1, lin-18, agef-1, dlk-1, ceh-22, pinn-1,
rab-11.1, dlc-1, pop-1, let-23, dpy-28, mig-5, daf-31, dat-1, slo-1, arf-5, unc-2, egl-19, pab-1, rei-1, cmk-1, smcl-1, pbo-1, apr-1, lem-3, mbk-1, lrk-1, fbf-1, pry-1, hsp-1, efl-1,
cebp-1, dpy-26, daf-16, fos-1, dapk-1, ced-3, let-99, unc-23, htz-1, trx-1, slo-2, mec-8, mys-1, gck-1, plk-1, sydn-1, sys-1
